Organism: Homo sapiens
Source: miEAA, miRTarBase mature

microRNAs (3):
- hsa-miR-30a-5p
- hsa-miR-7-5p
- hsa-miR-1-3p

microRNA set: ARG1
